# nucleoside phosphotransferase activity

Organism: Mus musculus
Source: Gene Ontology annotations
Aspect: molecular function
Evidence codes: IBA biological aspect of ancestor; IEA electronic annotation; ISO sequence orthology; ISS sequence or structural similarity

Catalysis of the reaction: a nucleotide + a 2'-deoxynucleoside = a nucleoside + a 2'-deoxynucleoside 5'-monophosphate.

Genes annotated directly (1):
- Nt5c2 (5'-nucleotidase, cytosolic II): enables, IEA; ISS (has input adenosine 5'-monophosphate(2-); has input inosine); ISS (has input 2'-deoxyguanosine 5'-monophosphate(2-); has input inosine); ISS (has input uridine 5'-monophosphate(2-); has input inosine); 7 more

Identifier: GO:0050146
Parent terms: is a phosphotransferase activity, alcohol group as acceptor; is a nucleobase-containing compound kinase activity
